microRNA set: positive regulation of axon regeneration (GO:0048680)
Species: Mus musculus
Database: miEAA, GO Annotations mature

microRNAs (1):
mmu-miR-431-5p
